# lipopolysaccharide immune receptor activity

Organism: Canis lupus familiaris
Source: Gene Ontology annotations
Aspect: molecular function
Evidence codes: IBA biological aspect of ancestor; IEA electronic annotation

Combining with a lipopolysaccharide and transmitting the signal across the cell membrane to initiate an innate immune response. Lipopolysaccharides (LPS) are major components of the outer membrane of Gram-negative bacteria, making them prime targets for recognition by the immune system.

Genes annotated directly (5):
- TLR2 (toll like receptor 2): contributes to, IEA
- TLR1 (toll like receptor 1): contributes to, IEA
- LY96 (lymphocyte antigen 96): enables, IBA; IEA
- CD180 (CD180 molecule): enables, IEA
- TLR4 (toll like receptor 4): enables, IBA; IEA

Identifier: GO:0001875
Synonyms: LPS receptor activity
Parent terms: is a pattern recognition receptor activity
